Gene list: PMC10950925__F2
Species: Homo sapiens
Database: Harmonizome dataset PFOCR Pathway Figure Associations 2024
Description: Visualization of the extrinsic and intrinsic apoptosis pathway (Pathway Figure Optical Character Recognition, )
Study: PMC10950925
Link: https://pfocr.wikipathways.org/figures/PMC10950925__F2.html
Set type: pathway
Association: protein-pathway associations extracted from figures in published literature
Measurement: association by literature curation

Genes (7):
- FADD (Fas associated via death domain)
- BID (BH3 interacting domain death agonist)
- APAF1 (apoptotic peptidase activating factor 1)
- FAS (Fas cell surface death receptor)
- MCL1 (MCL1 apoptosis regulator, BCL2 family member)
- BAX (BCL2 associated X, apoptosis regulator)
- XIAP (X-linked inhibitor of apoptosis)
